Organism: Homo sapiens
Source: Enrichr library Rummagene signatures
Set type: gene sets mined from supplementary tables of open-access papers
Resource: https://rummagene.com/

Labelled up (16):
- ZDHHC1 (zDHHC palmitoyltransferase 1)
- ZAN (zonadhesin)
- ZFP28 (ZFP28 zinc finger protein)
- UBQLN1 (ubiquilin 1)
- UBE2L3 (ubiquitin conjugating enzyme E2 L3)
- ZP3 (zona pellucida glycoprotein 3)
- TAAR9 (trace amine associated receptor 9)
- TMEM45B (transmembrane protein 45B)
- ZSCAN29 (zinc finger and SCAN domain containing 29)
- TM4SF20 (transmembrane 4 L six family member 20)
- ZER1 (zyg-11 related cell cycle regulator)
- UBE2L5 (ubiquitin conjugating enzyme E2 L5)
- SYT5 (synaptotagmin 5)
- WFDC5 (WAP four-disulfide core domain 5)
- TNNI2 (troponin I2, fast skeletal type)
- XCR1 (X-C motif chemokine receptor 1)

Gene list: PMC8863667-Table 1.docx-0-GSE13522 CTRL VS T CRUZI Y STRAIN INF SKIN 129 MOUSE UP 3
Study: PMC8863667, GSE13522
